Organism: Mus musculus
Source: Gene Ontology annotations
Aspect: biological process
Further genes annotated only to more specific terms: 1031
Evidence codes: IBA biological aspect of ancestor; IDA direct assay; IEA electronic annotation; IGI genetic interaction; IMP mutant phenotype; IPI physical interaction; ISO sequence orthology; ISS sequence or structural similarity; NAS non-traceable author statement; TAS traceable author statement

Genes annotated directly (57):
- Cmtm4 (CKLF-like MARVEL transmembrane domain containing 4): acts upstream of or within, IMP PMID:36271145
- Scap (SREBF chaperone): acts upstream of or within, IMP PMID:22337502
- Ccr7 (C-C motif chemokine receptor 7): acts upstream of or within, IMP PMID:10520991 | involved in, IEA; IBA
- Vav1 (vav guanine nucleotide exchange factor 1): acts upstream of or within, IMP PMID:11070165
- Trex1 (three prime repair exonuclease 1): acts upstream of or within, IMP PMID:28835460
- Firre (functional intergenic repeating RNA element): acts upstream of or within, IMP PMID:31723143
- Fcamr (Fc receptor, IgA, IgM, high affinity): acts upstream of or within, TAS PMID:11062505
- Lat (linker for activation of T cells): involved in, ISS; IBA; IEA; ISO
- Afp (alpha fetoprotein): acts upstream of or within, IMP PMID:36301669
- Ankrd22 (ankyrin repeat domain 22): acts upstream of or within, IMP PMID:34217895 | involved in, IBA
- Cx3cr1 (C-X3-C motif chemokine receptor 1): involved in, IMP PMID:15653504; IBA
- Ccr2 (C-C motif chemokine receptor 2): acts upstream of or within, IMP PMID:10854218; IMP PMID:10946288; IMP PMID:10993920 | involved in, IEA; IBA
- Gimap6 (GTPase, IMAP family member 6): acts upstream of or within, IMP PMID:35551368
- Fth1 (ferritin heavy polypeptide 1): involved in, ISS
- Map3k14 (mitogen-activated protein kinase kinase kinase 14): involved in, IDA PMID:11239468
- Tnfaip1 (tumor necrosis factor, alpha-induced protein 1 (endothelial)): involved in, ISS; IEA
- Muc19 (mucin 19): acts upstream of or within, IMP PMID:31539517
- Marchf1 (membrane associated ring-CH-type finger 1): involved in, IDA PMID:17255932; IDA PMID:19917682; IBA; ISO
- Blvra (biliverdin reductase A): acts upstream of or within, IMP (occurs in macrophage) PMID:22042868
- Ikbke (inhibitor of kappaB kinase epsilon): involved in, IMP PMID:21822257
- H2-Ab1 (histocompatibility 2, class II antigen A, beta 1): acts upstream of or within, IMP PMID:1909605 | involved in, IEA
- Cd101 (CD101 antigen): acts upstream of or within, IMP PMID:31199784
- Jak2 (Janus kinase 2): involved in, NAS PMID:19088061
- Traf3ip2 (TRAF3 interacting protein 2): involved in, IMP PMID:20660351; IMP PMID:21822257; IMP PMID:23995070
- Sco1 (SCO1 cytochrome c oxidase assembly protein): acts upstream of or within, IMP PMID:36301669
- Itgb6 (integrin beta 6): acts upstream of or within, IGI with Itgb8 PMID:19118215
- Cfh (complement component factor h): acts upstream of or within, IMP PMID:19541934
- Clec1a (C-type lectin domain family 1, member a): acts upstream of or within, IMP (has input CHEBI:167605) PMID:29489751
- Cebpg (CCAAT/enhancer binding protein gamma): involved in, IDA PMID:10587348
- Nkx2-3 (NK2 homeobox 3): acts upstream of or within, IMP PMID:12682228
- Pmp22 (peripheral myelin protein 22): acts upstream of or within, IMP PMID:22337502
- Tyk2 (tyrosine kinase 2): involved in, NAS PMID:19088061
- Lpin1 (lipin 1): acts upstream of or within, IMP PMID:22337502
- Tgtp1 (T cell specific GTPase 1): involved in, NAS PMID:9725230
- Psg17 (pregnancy specific beta-1-glycoprotein 17): acts upstream of or within, IDA PMID:11805154
- Abcc1 (ATP-binding cassette, sub-family C member 1): acts upstream of or within, IMP (occurs in lung) PMID:12296850
- Irf8 (interferon regulatory factor 8): acts upstream of or within, IMP PMID:12393690 | involved in, IMP PMID:12461077
- Clnk (cytokine-dependent hematopoietic cell linker): involved in, NAS PMID:10744659
- Bloc1s6 (biogenesis of lysosomal organelles complex-1, subunit 6, pallidin): involved in, IGI with Fbn1 PMID:17581616
- Nrros (negative regulator of reactive oxygen species): involved in, IMP PMID:24739962; IBA
- Tnfsf13b (tumor necrosis factor (ligand) superfamily, member 13b): involved in, IMP PMID:17581616; IEA; IBA
- Cd274 (CD274 antigen): involved in, IBA; IEA; ISO
- Myd88: acts upstream of or within, TAS PMID:11526399
- Cblb (Cbl proto-oncogene b): acts upstream of or within, IMP PMID:11070165
- Cmtm6 (CKLF-like MARVEL transmembrane domain containing 6): acts upstream of or within, IMP PMID:38165704
- Cd300e (CD300E molecule): acts upstream of or within, IMP PMID:29358324
- Tlr9 (toll-like receptor 9): acts upstream of or within, IMP PMID:11130078
- Slpi (secretory leukocyte peptidase inhibitor): involved in, IMP PMID:12615907
- Ifi44l (interferon-induced protein 44 like): acts upstream of or within, IDA PMID:11021531 | involved in, IBA
- Clec4e (C-type lectin domain family 4, member e): involved in, IMP PMID:19171887
- Itgb8 (integrin beta 8): acts upstream of or within, IGI with Itgb6 PMID:19118215
- Colec12 (collectin sub-family member 12): acts upstream of or within, IDA PMID:11564734 | involved in, IEA
- Usp25 (ubiquitin specific peptidase 25): involved in, IMP PMID:23042150
- Vpreb1a (V-set pre-B cell surrogate light chain 1A): acts upstream of or within, IPI with Igll1 PMID:8625987 | involved in, IBA
- Fbn1 (fibrillin 1): involved in, IGI with Bloc1s6 PMID:17581616
- Il18 (interleukin 18): acts upstream of or within, TAS PMID:12048345 | involved in, IEA; IBA
- Traf6 (TNF receptor-associated factor 6): acts upstream of or within, IMP PMID:15705807

Genes annotated directly: involved in, IBA (174):
Igkv3-4 H2-M9 Igkv8-34 Igkv17-127 Clec4g Cd2 Igkv4-59 H2-T23 Pdcd1lg2 Fcrl6 Cd244a H2-T3 Slamf6 Igkv8-18 Cd209c Igkv6-17 Igkv1-122 Ackr2 Igkv14-111 Xcr1 Mill2 Igkv4-57 Igkv8-28 Azgp1 Igkv4-74
Igkv4-92 Igkv12-46 Ceacam15 H2-M2 Ccr3 Cd209g H2-Q10 Cd209e Iglv1 H2-M10.1 Igkv1-133 Cxcr2 Trav16 Gm20730 Igkv8-19 Igkv3-12 Ceacam5 Igkv4-53 Pglyrp2 Gm43218 Igkv8-27 Igkv3-1 Igkv17-121 Marchf8 Igkv5-39
Ceacam23 H2-T24 Trdv2-2 Clec4f Il19 Igkv4-79 Map3k7 Igkv6-23 Mr1 Slamf1 Igkv8-21 Il20 Igkv10-94 Igkv5-48 Asgr2 Igkv4-63 H2-Q8 Igkv4-68 Ackr4 Igkv15-103 6030468B19Rik H2-Q6 Igkv7-33 Slamf7 Ifi44
Igkv10-96 Igkv2-109 Igkv4-58 Ceacam3 Ackr3 Iglv2 Igkv4-69 Igkv3-9 Cd207 H2-Q9 Trav16d-dv11 Igkv6-20 Pglyrp1 Igkv4-57-1 H2-M11 Ccrl2 Igkv4-72 Igkv11-125 Cxcr4 Cxcr3 Cd48 Cd209b Igkv5-45 Clec10a Igkv4-50
Cxcr6 Igkv2-137 Igkv1-131 Igkv3-5 Igkv4-51 Igkv3-10 Igkv3-7 Pglyrp3 H2-M1 Igkv6-32 Slamf8 Igkv6-13 Iglv3 Fcrla Igkv2-112 Vpreb1b Pglyrp4 Igkv1-117 H2-T5 Igkv9-123 Igkv1-88 H2-Q7 Cd80 Igkv6-15 Igkv12-41
Cd86 Igkv12-44 Igkv6-14 Cd84 Igkv9-129 Slamf9 Igkv8-30 Igkv3-3 Igkv4-90 Cd209a Mill1 Trav16n Trdv5 Cxcr1 Igkv4-61 Igkv4-80 Igkv4-78 Igkv4-91 Igkv1-135 Fcgrt Fcrl5 Igkv16-104 Igkv13-85 Il24 Igkv8-24
Fcer2a Igkv8-26 Igkv6-25 Igkv4-55 Igkv1-110 Igkv4-70 Igkv9-124 Igkv4-81 Pecam1 Igkv1-132 Cd1d1 Trdv4 Igkv10-95 Igkv5-37 Igkv3-2 Igkv13-84 Igkv20-101-2 Igkv5-43 Ly9 Trdv2-1 Cd209d Gm42543 Asgr1 Igkv9-120

Genes annotated directly: involved in, IEA (119):
Aire B2m C6 C7 C8a C8b C9 Ccl1 Ccl11 Ccl12 Ccl17 Ccl19 Ccl2 Ccl20 Ccl21a Ccl21b Ccl21c Ccl22 Ccl24 Ccl25 Ccl26 Ccl27a Ccl28 Ccl3 Ccl4
Ccl5 Ccl6 Ccl7 Ccl8 Ccl9 Cd28 Cd4 Cd40lg Cd70 Cd74 Csf2 Csf3 Cst7 Ctla4 Cx3cl1 Cxcl1 Cxcl12 Cxcl13 Cxcl14 Cxcl15 Cxcl2 Cxcl3 Cxcl5 Cxcl9 Endou
Enpp1 Enpp2 Fas Fasl H2-Aa H2-DMa H2-DMb1 H2-DMb2 H2-Ea H2-Eb1 H2-Eb2 H2-Oa H2-Ob H2-Q1 H2-Q2 Hmgb1 Icam1 Ifnb1 Ifng Il12a Il13 Il15 Il18r1 Il2 Il21
Il23a Il3 Il4 Il5 Il6 Il7 Il9 Irak1bp1 Lif Lst1 Ltb Ltbr Ly86 Lyst Nbn Nedd4 Nfil3 Osm Ppbp Prg2 Prg3 Prg4 Ptx3 Rag1 Sectm1a
Sectm1b Tcam1 Tlr1 Tlr2 Tlr4 Tlr5 Tlr6 Tnfsf10 Tnfsf11 Tnfsf14 Tnfsf15 Tnfsf18 Tnfsf4 Tnfsf8 Tnfsf9 Trav18 Tyrobp Vtn Xcl1

Genes annotated directly: involved in, IEA; IBA (23):
Ccr10 Ccr4 Ccr5 Ccr6 Ccr8 Ccr9 Cxcr5 Eda H2-D1 H2-K1 H2-L Il1a Il1b Il1f10 Il1rn Il36a Il36b Il36g Il36rn Lta Tnf Tnfsf12 Tnfsf13

Genes annotated directly: involved in, IEA; IBA; ISO (4):
- Ccr1 (C-C motif chemokine receptor 1)
- Ccr1l1 (C-C motif chemokine receptor 1 like 1)
- Il10 (interleukin 10)
- Lax1 (lymphocyte transmembrane adaptor 1)

Genes annotated directly: involved in, ISO (17):
Bpi, Igf1r, P2ry14, Plscr1, Plscr2, Pnp, Pnp2, Serpinb9, Serpinb9b, Serpinb9c, Serpinb9d, Serpinb9e, Serpinb9f, Serpinb9g, Serpinb9h, Tgfbr3, Tnfrsf1b

Genes annotated directly: involved in, IEA; ISO (11):
Bmp6, Bmpr1a, Cxcl10, Ms4a2, Oprk1, Pf4, Sir2l1, Smad3, Smad6, Was, Zap70

Complexes and other annotated entities (4):
- Interleukin-12-receptor complex: involved in, NAS PMID:19088061
- Interleukin-12 complex: involved in, NAS PMID:19088061
- Interleukin-23 complex: involved in, NAS PMID:19088061
- Interleukin-23-receptor complex: involved in, NAS PMID:19088061

GO term: immune response
Any immune system process that functions in the calibrated response of an organism to a potential internal or invasive threat.
Identifier: GO:0006955
Parent terms: is a immune system process; is a response to stimulus
Child terms with annotated genes: adaptive immune response (340); organ or tissue specific immune response (55); cell activation involved in immune response (221); immune response in gut-associated lymphoid tissue (6); immune response to tumor cell (3); inflammatory response to antigenic stimulus (51); leukocyte migration involved in immune response (3); humoral immune response (268); type 2 immune response (16); innate immune response (651); immunological memory process (6); immune response involved in response to exogenous dsRNA (1)
